Organism: Homo sapiens
Source: Rat Genome Database disease ontology annotations
Evidence codes: IAGP association of genotype and phenotype

Genes annotated directly (1):
- PDE6A (phosphodiesterase 6A): IAGP from ClinVar; IAGP from OMIM; IAGP from ClinVar PMID:16199547; 4 more

Disease: retinitis pigmentosa 43
A retinitis pigmentosa that has material basis in mutation in the PDE6A gene on chromosome 5q31-q33.
Identifier: DOID:0110379
Synonyms: PDE6A-RELATED CONDITION; PDE6A-RELATED DISORDERS; Rod-cone dysplasia 3; RP43
Parent terms: is a retinitis pigmentosa
